IDG Drug Targets 2022
Organism: Homo sapiens
Source: Enrichr
Each entry lists protein targets of a drug or compound.

## Dexmedetomidine
Genes: ADRA1D, ADRA2C, ADRA1B, ADRA2B, ADRA1A, ADRA2A

## Oxaprozin
Genes: C5, SHMT2, EPHX2, FPR1, PTGS1, PTGS2

## Oxatomide
Genes: CHRM1, HRH1, HTR2A, HTR2B, DRD3

## Rilmenidine
Genes: NISCH, ADRA2C, ADRA2B, ADRA1A, ADRA2A

## Amidefrine
Genes: ADRA1D, ADRA2C, ADRA1B, ADRA2B, ADRA1A, ADRA2A

## Hexocyclium
Genes: CHRM3, CHRM4, CHRM1, CHRM2, CHRM5

## Osimertinib
Genes: INSR, ERBB3, EGFR, KCNH2, CTSC, ALK

## Sibutramine
Genes: KCND3, CYP2B6, SLC22A2, SLC6A2, SLC6A3, ADRA2C, ADRA2B, SLC6A4

## Pheniramine
Genes: HRH1, HRH4, SCN3A, SCN1A, SCN2A

## Phenobarbital
Genes: GABRB2, GABRA1, NR1I2, NR1I3, SCN3A, SCN1A, SCN2A, GABRG2

## Phenylephrine
Genes: ADRB1, ADRA1D, ADRA2C, ADRA1B, ADRA2B, ADRA1A, ADRA2A

## Phenytoin
Genes: SCN9A, NR1I3, SCN8A, SCN5A, SCN3A, SCN4A, SCN1A, SCN2A

## Ipratropium
Genes: CHRM3, CHRM4, CHRM1, CHRM2, CHRM5, SLC22A2

## Pirenzepine
Genes: CHRM3, CHRM4, CHRM1, CHRM2, CHRM5, ADORA3

## Pirlindole
Genes: MAOA, TEAD1, TEAD2, TEAD3, TEAD4

## Pizotifen
Genes: HTR7, CHRM1, HTR2C, HTR2A, HTR2B, DRD2, HTR1A

## Prenylamine
Genes: CACNA1S, CACNA1C, SCN3A, CACNA1D, SCN1A, SCN2A

## Methyldopa
Genes: DDC, KDM4E, ALOX15, FYN, EGFR, ADRA2A

## Hexobarbital
Genes: GABRA3, GABRA2, GABRB3, GABRA1, GABRA5, GABRG2

## Proparacaine
Genes: SIGMAR1, SCN10A, MAOA, SCN3A, SCN1A, SCN2A

## Pridinol
Genes: CHRM3, CHRM4, CHRM1, CHRM2, CHRM5

## Pyrimethamine
Genes: SLC47A1, CHRM1, CYP2C9, SLC47A2, HEXA, SLC22A1, HEXB, DHFR

## Quazepam
Genes: GABRA3, GABRA2, GABRA1, GABRB1, GABRG2

## Hydrocortisone
Genes: ANXA1, NOS2, NR3C2, NR3C1, SHBG, SERPINA6

## Raltitrexed
Genes: SLC46A1, TYMS, FOLR2, SLC19A1, FOLR1, DHFR

## Budesonide
Genes: AR, IL5, ABCB1, IFNG, PGR, MMP9, NR3C2, NR3C1

## Abiraterone Acetate
Genes: AR, CYP17A1, CYP11B2, CYP11B1, CYP3A4

## Oxytocin
Genes: OXTR, AVPR2, AVPR1A, AVPR1B, OXT

## Oxyphenbutazone
Genes: PTGIS, NAPRT, FPR1, PTGS1, PTGS2

## Isradipine
Genes: NR1I2, CACNA1C, CACNA1D, CACNA1F, KCNH2, CACNA1H

## Tolterodine
Genes: CHRM3, CHRM4, CHRM1, CHRM2, CHRM5, KCNH2

## Rotigotine
Genes: DRD1, DRD2, DRD3, DRD4, DRD5

## Trifluperidol
Genes: SIGMAR1, EBP, DRD2, DRD3, DRD4

## Salmeterol
Genes: AOX1, ADRB1, ADRB2, ADRB3, DRD2, DRD3

## Acarbose
Genes: MGAM, AMY2A, AMY1A, SI, GAA

## Scopolamine
Genes: CHRM3, CHRM4, CHRM1, CHRM2, CHRM5

## Corbadrine
Genes: ADRA1D, ADRA2C, ADRA1B, ADRA2B, ADRA1A, ADRA2A

## Sitagliptin
Genes: DPP7, ACE, DPP8, DPP9, FAP, DPP4

## Revefenacin
Genes: CHRM3, CHRM4, CHRM1, CHRM2, CHRM5

## Betamethasone Phosphate
Genes: CHRM3, CHRM4, CHRM1, HRH1, CHRM5, NR3C1

